Organism: Homo sapiens
Source: DIANA-TarBase v9 (part 1 of 2)

Genes raised by the microRNA, by Western Blot, qPCR (1):
TP53

Genes raised by the microRNA, by qPCR (1):
GADD45A

Targets supported by CLASH, HITS-CLIP, Microarrays, PAR-CLIP (1):
FUBP3

Targets supported by CLASH, HITS-CLIP, PAR-CLIP (2):
NDUFC2, CNOT1

Targets supported by CLASH, PAR-CLIP (1):
CCDC117

Targets supported by Chimeric fragments (7):
- INO80B (INO80 complex subunit B)
- KIF23 (kinesin family member 23)
- LDHA (lactate dehydrogenase A)
- MFN2 (mitofusin 2)
- PAXBP1 (PAX3 and PAX7 binding protein 1)
- RNF145 (ring finger protein 145)
- UBE2G1 (ubiquitin conjugating enzyme E2 G1)

Targets supported by Chimeric fragments, HITS-CLIP (4):
EIF4G1, GRB10, RCOR3, RNF103

Targets supported by Chimeric fragments, HITS-CLIP, Microarrays, RNA-Seq (1):
- CITED2 (Cbp/p300 interacting transactivator with ED-rich tail 2)

Targets supported by Chimeric fragments, HITS-CLIP, PAR-CLIP (6):
- SETD5 (SET domain containing 5)
- ARID1A (AT-rich interaction domain 1A)
- ZFP36L2 (ZFP36 like 2 zinc finger CCCH-type)
- SMAD5 (SMAD family member 5)
- TSR1 (TSR1 ribosome maturation factor)
- ARF1 (ARF GTPase 1)

Targets supported by Chimeric fragments, HITS-CLIP, PAR-CLIP, RNA-Seq (1):
- SRSF9 (serine and arginine rich splicing factor 9)

Targets supported by Chimeric fragments, Microarrays (1):
- ARL6IP1 (ARL6 interacting reticulophagy regulator 1)

Targets supported by Chimeric fragments, Microarrays, PAR-CLIP (1):
- PPP1CC (protein phosphatase 1 catalytic subunit gamma)

Targets supported by Chimeric fragments, PAR-CLIP (3):
EIF2S2, SESN2, SSH2

Targets supported by Chimeric fragments, PAR-CLIP, qCLASH (1):
UHMK1

Targets supported by Chimeric fragments, RNA-Seq (2):
- MAFK (MAF bZIP transcription factor K)
- OBI1 (ORC ubiquitin ligase 1)

Targets supported by HITS-CLIP (801):
ATF2, ZFHX2, RAPGEFL1, RHOBTB3, CPNE3, APEH, ELL2, SORL1, KBTBD11-OT1, DOCK6, SH3BGRL2, MPDZ, ALK, USP7, ZNF318, PLAT, NHS, SIK2, KIAA1549, PCDH1, INSYN1, MAP3K6, HARS1, SEC24A, PLEKHA8,
ASTN2, GNG4, MAPT, JAM2, ITIH2, TMTC3, ALDH18A1, DLC1, H3C2, EML4, DIAPH1, GNG2, WLS, TGIF2, EPHA5, RYR2, MOCOS, DENND2D, MOSPD3, SNRPD3, MKNK2, UBASH3B, TRMT2A, SSR2, ENSG00000263020,
SLC36A1, NPTN, PPP2R1B, ZNF84, ENSG00000267228, YJEFN3, CABLES1, AFG2A, GAPDH, ESR1, EIF1AY, TENM2, GGT1, ANXA6, ROBO1, NEMP2, ZC2HC1A, PPP2CA, PARM1, RELN, ZNF639, NEMF, GRIK3, ATG14, SALL4,
SORBS2, STT3B, LUZP1, STARD4, HEATR3, PSEN1, ST7, TRPM3, ARHGAP26, MYL7, SPOCK2, COL1A2, SMAD2, GFM1, DNAJC15, STXBP1, IFT81, ZNF641, CHD9, PPFIA2, NECAB1, MED16, TLE5, FUT9, NISCH,
ABR, HCN1, PLEKHM3, ITCH, CCT6A, ZNF711, AP4E1, LIMCH1, ZFAND3, MAGED2, RNF139, IRF2BP2, DCLRE1B, TRRAP, FBN1, PTCD2, VWF, CDK6, NRN1, SLC22A23, MFGE8, ELN, TMEM267, AC025283.2, FAM13B,
VPS13B, GRAMD1A, CADM3, CBLL1, MRPL9, LOXL3, TMEM106B, NAA60, FBXL5, ENSG00000256646, CIP2A, ARHGEF26, SEPTIN10, FKBP5, CHAC1, POC1A, SCN3B, RRAS2, WDR31, BICRAL, PCDHGA6, KLHL8, KTN1, PTK2B, PKP1,
ENSG00000289027, SLC1A1, TENT4A, HYOU1, ENSG00000288710, TRIM33, NFX1, ADCY3, FST, PHF3, GABRD, ANK2, DSG2, TUG1, FBXO33, SLC6A17, SLC16A13, ENSG00000284952, MTIF2, DPY19L3, ST8SIA3, CEP68, DARS1, CGGBP1, RXFP3,
LOXL2, RNF41, QSER1, SHKBP1, TCEAL1, LRP12, ABCB6, MLLT10, MMS19, FBLN1, RPL19, SEMA6D, TICAM2, ZNF300, NPM1, ISL2, ADAMTS6, ARPC2, LYSMD3, POLR3B, TBC1D9, SPATS2, GNAS, PELP1, CAND1,
GRIN2B, PECAM1, ATP9B, NUAK1, CRYBG3, MYO19, BAZ1A, CPEB2, HEPACAM, HDX, PHF13, CNTNAP2, DMTF1, ZNF185, COPB1, BAZ2B, NOVA1, NCAN, ERAP1, COL12A1, EPHB2, ILDR2, TMEFF2, PGAP4, CLDN7,
RANBP2, ROR1, RAPGEF6, INPP4B, SLC10A3, NFASC, MYOM3, RIC8B, DGKH, MKKS, RAB11FIP3, PTK2, EMP2, ACP5, CHD5, DKK3, SLBP, CAMK2A, GSPT2, SHE, RBBP7, PATJ, WDR11, EHD3, PPP4R3B,
DHX35, SUCLG1, GAS1, WNT5A, BRD1, ENSG00000285245, UHRF1, ARID1B, SNX14, SCAMP4, DNAJC13, PDAP1, SLIT2, HS6ST3, RPL10A, EXPH5, LTBP2, CPSF3, TM9SF2, MAGI2, TRIM9, CCT8, MYO9A, EIF2AK4, DIXDC1,
GEMIN4, ENSG00000203546, RSF1, LRP1B, SYTL5, ARHGAP21, AP5M1, AMER2, DOLK, SMARCC1, FOXG1, TPR, RGS8, COL4A1, BOD1L1, TLK2, PABPN1, EEA1, PRKCB, RHOA, PTPN13, HOXA13, NBN, FIP1L1, GUCD1,
ATP7A, ZMYM4, SNX13, GLRB, ABCF2-H2BK1, SCN1A, EIF5B, INTS12, GART, CDS2, PDK3, KIF5B, VPS72, VIRMA, LHX1, EPB41, MDM4, ANTXR1, WSB1, TAPT1, CHCHD4, MAST2, TMEM178A, RCAN2, KCNK2,
SPATA2L, MIPEP, GHITM, CACNA1B, ZNF780B, UNC45A, C9orf72, NF1, EPHA8, KLF10, KCNH7, HMCN1, HTT, UGP2, DNM3, OGN, ENSG00000251537, BMP5, TFB2M, FAM53B, PIK3CB, PXMP4, NELL1, MAEA, LPIN2,
GPM6B, ACOX1, MRPS16, WNK3, ZC3H11A, PITPNM2, SLC2A12, RBM27-POU4F3, ARFGEF2, SHH, SAMD4A, ISOC1, LRP6, TCP11L2, ENSG00000273217, ENC1, SMYD4, HS3ST5, ADCYAP1R1, ACBD5, LRR1, SMG1, ATRNL1, IMMP2L, SNX19,
TRAPPC11, ADAMTS9, ENTPD5, SRPK1, NPRL3, ENSG00000282278, NID1, MSI2, WDR46, CEP170, DHX30, PARVA, RFC2, BHLHE41, C1orf21, MELK, PDIA4, CWC22, ACACA, GAD1, ENSG00000260342, PLPPR1, VASP, PREB, GREB1L,
LMBR1, BIRC6, DNTTIP2, NAA25, ARPC1A, GLRX3, PDE10A, CPOX, MINDY3, NRP2, IPO9, ZNF341, FAHD2A, DLG2, GMPS, PRR14L, DPYSL5, DAGLB, TTYH3, VSNL1, PDXK, NRBF2, QRICH1, NT5C1A, BZW1,
RNF144A, XPO7, THRB, EPHA4, FSTL1, TIE1, ARB2A, CLCN5, PPP1R3B, PPTC7, CCDC92, SGIP1, SKA2, TMEFF1, METRN, TMEM14A, CANT1, ALPK1, GGA1, ZBED6, CD47, LRP1, HID1, SHANK3, TIMP1,
TRIL, ZZEF1, ATP6V0A1, ELOA, PARVB, TF, TAF6, ENSG00000285635, TPST1, MAST4, CALB2, GAR1, ADGRV1, MYO6, GAPVD1, ZNF821, NXT2, DAAM1, ENSG00000289763, RESF1, SELENOP, TMEM132B, USP24, NARS2, ENOX1,
CPNE4, SZT2, RNF168, RNASE1, RAB28, FAM149A, HDAC5, FBXW5, TCEA2, SVEP1, CNTNAP4, CIT, POU3F2, NUSAP1, PRLR, THG1L, ENSG00000290315, CNTNAP1, ISLR, ZNF521, BCL7A, PCDH7, ELK1, WAPL, TAF13,
ERO1A, ENSG00000258466, ENSG00000258539, MINAR1, PPM1L, FADD, TBCK, NUP160, EEFSEC, LAMP5, TMPRSS2, CACNG4, SLC33A1, ENSG00000258529, GDAP2, TACC2, RALGDS, IL27RA, ENSG00000287694, NAPEPLD, FBXO46, CTBP2, NOMO3, MALT1, RBBP9,
CRKL, ZNF805, C11orf87, RAF1, ZSWIM3, AQP4, PAK1, BTBD1, NEK4, TTBK2, PIANP, PHF20, MICOS10-NBL1, PNPO, ADIPOR2, NACC1, ZNF692, RPS3, PLAGL2, SRL, CHST2, ADGRB1, ZNF281, SPSB1, STXBP5,
KCNH5, LIN54, THBS2, LATS1, PTPRO, ACLY, POU2F1, CLASP2, SH3BP2, OGA, FAM222A, FAM171A1, TMEM170B, PFKP, UBXN4, ZRANB3, SCRN2, RPS15A, OBSCN, AMPD2, ENSG00000291314, RAD54L, THOC2, CRYAB, IKZF3,
DOCK7, RAB3GAP2, CABIN1, VPS13A, PDGFRB, PEX1, PTPN5, MCUR1, BBS10, CFAP298, TSC2, PTGR3, MYOM2, SMOC1, CEACAM6, PLXNA1, ZNF8, DST, GNG3, CD200, CRNKL1, USP9X, GATC, TYW1B, EGR3,
NLK, TOP2A, ARFIP1, UBE2B, LANCL3, ENSG00000289517, UNC5B, PRUNE2, POLR1B, ING4, DPYD, SRPK2, SEZ6L2, MEGF10, KIAA0513, MSI1, RORA, IGLON5, KCNA3, APOA1, SCRN3, DPP8, ARRDC1, FBXL15, GRM5,
WDR47, BTG1, ANKIB1, PSMD12, SLC12A2, COL21A1, CHEK1, UBXN7, CA12, ENSG00000284820, HP1BP3, HSPBAP1, NYAP2, DCC, C1GALT1C1, FBXL4, ERMP1, MBTPS2, MFHAS1, ALG9, ARHGEF10, PEX12, SLC37A1, BAG6, RPS6KB1,
CEP126, RALYL, ZNF277, ITPRIPL1, HDGFL3, SCN2A, CSNK2B, BNIP3L, COG7, MYCBP2, SLC24A3, PCDHGC4, NONO, FAM133A, LRRC7, SYNCRIP, SLC6A1, THSD7A, NBAS, ENSG00000285505, ATP2A2, ZNF486, ADORA3, EXT1, HECW2,
MGAT2, FAM20B, HOOK1, AOX1, RHOT1, DOCK8, FBLN5, CLSTN3, TAF8, AKAP7, FBN2, RNF113A, PLXNC1, PLXNB1, SEPTIN3, DCTN2, ZNF644, ENSG00000284946, IKZF1, DCLK3, BCL2L2-PABPN1, ADAM21, UNC45B, PDS5B, LDB3,
LFNG, CHST1, MAN2A1, ATP2B1, IFI44L, LIN7A, CTDNEP1, TMED7-TICAM2, LAMB1, DCTN5, ATG3, ZFYVE1, ABL1, NEO1, ACO2, BACE1, CYFIP2, NRXN3, DERPC, SLC12A5, ABCF2, PDXP, RPH3A, ZSCAN26, FSTL5,
EDRF1, CDH10, TMEM87B, SYNGAP1, ZC3H12C, RWDD1, PPP3CB, FOXJ3, GOSR1, RALA, BNIP3, CCDC80, APAF1, GPN3, NFXL1, B3GALT1, LRRK2, CHRNB1, MNT, CUL5, RDH11, STXBP4, IBSP, DAG1, ZEB2,
MEDAG, ADD1, NEUROD6, CRYM, GREB1, SLC44A2, FMOD, MDGA2, CSGALNACT2, ME1, AHCYL1, EPB41L3, ARHGEF3, ENSG00000267120, RRM2B, MARCHF6, GOLGA8A, ACSS2, ENSG00000283765, CHD7, DNASE1L1, RBBP6, MCM6, MTSS2, PPARG,
MAP2K1, CFAP298-TCP10L, CD46, PLOD3, SIN3A, FLOT1, MID1, HNRNPF, CAMK1D, PIK3R1, NPC1, PHLDA1, LGALS8, BBOX1, MAPK8IP2, ST8SIA5, WDR36, PGAP1, PLBD2, NPAS3, ARMC5, DIP2B, CAMK1, UTP15, KIAA0232,
NRXN1

Targets supported by HITS-CLIP, Luciferase Reporter Assay (2):
- ABCG1 (ATP binding cassette subfamily G member 1)
- NTRK3 (neurotrophic receptor tyrosine kinase 3)

Targets supported by HITS-CLIP, Luciferase Reporter Assay, Microarrays, PAR-CLIP (1):
- WEE1 (WEE1 G2 checkpoint kinase)

Targets supported by HITS-CLIP, Luciferase Reporter Assay, PAR-CLIP, RNA-Seq, qPCR (1):
SIRT1

Targets supported by HITS-CLIP, Luciferase Reporter Assay, PAR-CLIP, Western Blot (1):
SP1

Targets supported by HITS-CLIP, Microarrays (47):
NETO2, POLQ, DPYSL2, SRGAP2, AMIGO2, CNST, EML5, MAPK14, CDCA8, GFPT2, SMURF2, GPS1, INA, SLC7A11, SLC35F5, CLSTN2, PLD6, MEGF9, ARL4C, A2M, FGF1, NBEA, STAG1, PABIR2, VEGFC,
CENPF, LOXL1, EPHB1, NIPSNAP3B, EID1, ZNF236, ASPM, BMPR2, OPA1, ATP8A1, ERBIN, GALNT7, PDE3B, MYBL1, VCAN, FOXQ1, CDK19, FEN1, GOT2, ANKRD28, MAGT1, DNM1

Targets supported by HITS-CLIP, Microarrays, PAR-CLIP (29):
- BRD8 (bromodomain containing 8)
- SUZ12 (SUZ12 polycomb repressive complex 2 subunit)
- PNRC2 (proline rich nuclear receptor coactivator 2)
- SCAMP3 (secretory carrier membrane protein 3)
- PHGDH (phosphoglycerate dehydrogenase)
- LRPPRC (leucine rich pentatricopeptide repeat containing)
- ARMC8 (armadillo repeat containing 8)
- FAT4 (FAT atypical cadherin 4)
- ARF6 (ARF GTPase 6)
- SRRM1 (serine and arginine repetitive matrix 1)
- LCORL (ligand dependent nuclear receptor corepressor like)
- ZNF652 (zinc finger protein 652)
- GAB1 (GRB2 associated binding protein 1)
- GNL1 (G protein nucleolar 1)
- DBI (diazepam binding inhibitor, acyl-CoA binding protein)
- PRRC2C (proline rich coiled-coil 2C)
- E2F7 (E2F transcription factor 7)
- GAS6 (growth arrest specific 6)
- UBR5 (ubiquitin protein ligase E3 component n-recognin 5)
- CEP128 (centrosomal protein 128)
- KMT2C (lysine methyltransferase 2C)
- ATP6V1C1 (ATPase H+ transporting V1 subunit C1)
- DEPDC1B (DEP domain containing 1B)
- TXNIP (thioredoxin interacting protein)
- NDUFS6 (NADH:ubiquinone oxidoreductase subunit S6)
- GPNMB (glycoprotein nmb)
- PRICKLE1 (prickle planar cell polarity protein 1)
- AMOTL2 (angiomotin like 2)
- DHTKD1 (dehydrogenase E1 and transketolase domain containing 1)

Targets supported by HITS-CLIP, Microarrays, PAR-CLIP, RNA-Seq (37):
ADORA2B, ARHGAP12, CASC3, CAV1, CDC25B, COX8A, DCP2, DUSP5, EMC8, ERLEC1, FLNA, KIAA0319L, LAPTM4B, LMNB1, LONRF1, MAPK6, PDE3A, PDHX, PDIA5, PHB1, PITHD1, PPP4C, PXN, RNF182, RO60,
SEC61A1, SGMS1, SGPP1, SLC36A4, SLC7A5, TBX3, TGM2, TMEM167A, TMEM248, TMSB10, TRIM36, TSEN34

Targets supported by HITS-CLIP, Microarrays, PAR-CLIP, qCLASH (1):
PSRC1

Targets supported by HITS-CLIP, Microarrays, RNA-Seq (26):
- ABCB10 (ATP binding cassette subfamily B member 10)
- ABHD5 (abhydrolase domain containing 5, lysophosphatidic acid acyltransferase)
- AJUBA (ajuba LIM protein)
- ALDH5A1 (aldehyde dehydrogenase 5 family member A1)
- ATXN10 (ataxin 10)
- BEX3 (brain expressed X-linked 3)
- CORO1C (coronin 1C)
- CPEB4 (cytoplasmic polyadenylation element binding protein 4)
- DCUN1D4 (defective in cullin neddylation 1 domain containing 4)
- F3 (coagulation factor III, tissue factor)
- GATA6 (GATA binding protein 6)
- GCNT2 (glucosaminyl (N-acetyl) transferase 2 (I blood group))
- HDHD2 (haloacid dehalogenase like hydrolase domain containing 2)
- MPP2 (MAGUK p55 scaffold protein 2)
- PAIP2 (poly(A) binding protein interacting protein 2)
- PHF6 (PHD finger protein 6)
- PIGA (phosphatidylinositol glycan anchor biosynthesis class A)
- PPIP5K2 (diphosphoinositol pentakisphosphate kinase 2)
- PTER (phosphotriesterase related)
- RAB30 (RAB30, member RAS oncogene family)
- RCHY1 (ring finger and CHY zinc finger domain containing 1)
- SH3RF1 (SH3 domain containing ring finger 1)
- SUSD1 (sushi domain containing 1)
- UBE2D1 (ubiquitin conjugating enzyme E2 D1)
- UBR1 (ubiquitin protein ligase E3 component n-recognin 1)
- YWHAB (tyrosine 3-monooxygenase/tryptophan 5-monooxygenase activation protein beta)

Targets supported by HITS-CLIP, Microarrays, RNA-Seq, qCLASH (1):
LIN7C

Targets supported by HITS-CLIP, PAR-CLIP (411):
ABCC5, ABLIM1, ACSL3, ACSL4, ADGRL2, AFAP1, AFDN, AFF3, AFF4, AGAP1, AGPAT3, AK4, AKAP11, AKAP12, AKIP1, ALMS1, ANKRD12, ANP32B, AP2A1, APC, APPBP2, ARFGEF1, ARID5B, ARL5B, ASCC3,
ASH1L, ASH2L, ASXL1, ASXL2, ATAD2, ATP1A1, ATP1A3, ATP2C1, ATP5F1A, ATRN, ATXN1, ATXN2L, BAHCC1, BAIAP2L1, BAZ1B, BAZ2A, BCAR3, BCORL1, BEND7, BLTP1, BLTP2, BRD10, BRD4, BTBD3, BUB3,
C7orf25, CACNB2, CAP1, CAPZA1, CARM1, CCNT1, CCNT2, CCT7, CDC50A, CDV3, CELSR2, CELSR3, CEP104, CEP250, CEP295, CFAP97, CHD3, CHERP, CHMP2B, CHPF, CHTF8, CLINT1, CLIP1, CLK2, CLTC,
CNN3, CNOT8, COG3, COIL, COPA, CPEB3, CPNE1, CRBN, CREBBP, CREBRF, CRIM1, CSDE1, CTCF, CTSB, CUL1, CUL2, CXXC1, DCBLD2, DCTN1, DDX1, DDX17, DDX24, DDX54, DHX15, DICER1,
DLG1, DLG5, DOCK5, DTYMK, DVL2, DYNC1H1, DYNC1LI2, DYRK2, EFTUD2, EIF3B, EIF3I, EIF4EBP1, EMSY, ENAH, ENSG00000284292, EPB41L2, ESPL1, ETF1, ETS2, ETV3, EVI5, FAF2, FAR1, FAT1, FBXW11,
FEM1B, FHIP2A, FLNB, FNDC3A, FOSB, GABPA, GALNT1, GALNT5, GATAD2A, GATAD2B, GBF1, GOLGB1, GSK3B, H3C1, HCFC1, HDLBP, HECTD1, HECTD4, HERC2, HIF1AN, HIP1, HIPK1, HIPK3, HIVEP1, HMGA2,
HMGXB4, HNRNPA1, HNRNPA1L3, HSP90AB1, HSPA8, HUWE1, HYCC2, ID2, IER3, IGF2R, INIP, INPPL1, IPO7, IREB2, IRS1, IST1, ITGA6, ITM2B, ITSN2, JAG1, KBTBD2, KBTBD6, KCTD13, KDELR3, KDM2A,
KIF1B, KITLG, KLHDC10, KMT2A, KPNB1, LAMA5, LAMB2, LAMC1, LAMP2, LARP4, LARP4B, LPGAT1, LPP, LRCH4, LTAP1, LZTS2, MACF1, MAGEF1, MALSU1, MAP1B, MAP1S, MAP2K4, MAP2K7, MAPK8IP3, MARCHF5,
MARCHF7, MAVS, MED13, MED13L, MED14, MGA, MGAT5, MIEF1, MIER3, MMS22L, MPPED1, MRPS35, MRTFB, MSL1, MTCL2, MTF2, NCOA3, NDUFAF6, NET1, NFAT5, NFE2L2, NLN, NOLC1, NOMO2, NOTCH2,
NREP, NSA2, NSD1, NSD2, NSFL1C, OAZ2, OGFOD1, OSMR, PABPC1, PALS2, PANK1, PANK3, PCNX1, PEAK1, PEG10, PEX11B, PFAS, PFKFB4, PHAF1, PHLPP2, PIK3R4, PKM, PKP4, PLAG1, PLEKHA1,
PLPP2, PLXNB2, PMEPA1, PNISR, POGZ, POLDIP3, POLR2B, POLR3C, PPIG, PPM1E, PPM1G, PPP1CB, PPP1R37, PPP2R5E, PRC1, PRELID3A, PREP, PRKDC, PRPF8, PSAP, PSD3, PSMB2, PSMC5, PTAR1, PTGFRN,
PTPRF, PTPRK, PURA, PXK, QKI, RAD54L2, RALGAPB, RANGAP1, RBFOX2, RBM27, RCBTB1, REST, RGL2, RIC1, RICTOR, RITA1, RLIM, RNF10, RNF141, RNMT, RPL15, RPS5, RPS6KA5, RRAGC, RRM2,
RUSC2, SARS1, SEC16A, SEC62, SELENON, SEMA5A, SENP5, SESN1, SF3B3, SIPA1L3, SLC20A1, SLC26A2, SLC2A1, SLC30A1, SLC39A14, SMARCA2, SMCR8, SMG5, SMG8, SMU1, SON, SPATA2, SPOPL, SREBF1, SRPRA,
SRRT, SSR4, ST6GALNAC3, STAT5B, STIM2, SULF2, SUPT5H, SURF4, SYT1, TAOK1, TASOR, TASOR2, TES, TET2, TEX2, TEX264, TFIP11, THBS1, TM9SF3, TMCC1, TMEM11, TMEM132A, TMEM184B, TMEM41B, TNRC6B,
TNRC6C, TP53INP1, TPI1, TPT1, TRAPPC10, TRIM44, TRIP12, TSC1, TSPYL1, TTC13, TTN, TUT1, TUT4, U2AF2, UBA1, UBAP2, UBE3A, UBE4A, UBR3, UBXN2B, UGCG, URB1, URI1, USP25, USP33,
UTP20, VDAC3, VEZF1, VLDLR, VPS39, WASL, WDR26, WDR6, WDTC1, XPO6, XPOT, XRCC5, YWHAE, YWHAQ, ZBTB18, ZBTB34, ZBTB37, ZBTB41, ZFHX3, ZFP36L1, ZFP91, ZHX1, ZMYND8, ZNF107, ZNF148,
ZNF207, ZNF264, ZNF292, ZNF335, ZNF462, ZNF484, ZNF618, ZNF827, ZNFX1, ZXDA, ZYG11B

Targets supported by HITS-CLIP, PAR-CLIP, RNA-Seq (59):
- TXNRD1 (thioredoxin reductase 1)
- AKIRIN1 (akirin 1)
- GYS1 (glycogen synthase 1)
- NGLY1 (N-glycanase 1)
- TPD52L2 (TPD52 like 2)
- ADAM9 (ADAM metallopeptidase domain 9)
- BMI1 (BMI1 proto-oncogene, polycomb ring finger)
- MAP3K5 (mitogen-activated protein kinase kinase kinase 5)
- HIPK2 (homeodomain interacting protein kinase 2)
- CSF1 (colony stimulating factor 1)
- FLNC (filamin C)
- ACTB (actin beta)
- LRP3 (LDL receptor related protein 3)
- FBRSL1 (fibrosin like 1)
- NEDD9 (neural precursor cell expressed, developmentally down-regulated 9)
- GABPB1 (GA binding protein transcription factor subunit beta 1)
- SLC7A2 (solute carrier family 7 member 2)
- THRA (thyroid hormone receptor alpha)
- ABL2 (ABL proto-oncogene 2, non-receptor tyrosine kinase)
- OSBPL10 (oxysterol binding protein like 10)
- BMP2K (BMP2 inducible kinase)
- SMC5 (structural maintenance of chromosomes 5)
- CABLES2 (Cdk5 and Abl enzyme substrate 2)
- KMT2D (lysine methyltransferase 2D)
- GSPT1 (G1 to S phase transition 1)
- ARNT2 (aryl hydrocarbon receptor nuclear translocator 2)
- BTG2 (BTG anti-proliferation factor 2)
- SNX12 (sorting nexin 12)
- PHC2 (polyhomeotic homolog 2)
- DOT1L (DOT1 like histone lysine methyltransferase)
- LARP1 (La ribonucleoprotein 1, translational regulator)
- TGIF1 (TGFB induced factor homeobox 1)
- PLK2 (polo like kinase 2)
- ITGA5 (integrin subunit alpha 5)
- DYRK1A (dual specificity tyrosine phosphorylation regulated kinase 1A)
- DYNLL2 (dynein light chain LC8-type 2)
- CEP350 (centrosomal protein 350)
- TRAF4 (TNF receptor associated factor 4)
- EEIG1 (estrogen-induced osteoclastogenesis regulator 1)
- PDLIM1 (PDZ and LIM domain 1)
- LSM14B (LSM family member 14B)
- ATL3 (atlastin GTPase 3)
- NECAP1 (NECAP endocytosis associated 1)
- TNPO1 (transportin 1)
- ABHD17C (abhydrolase domain containing 17C, depalmitoylase)
- LGR4 (leucine rich repeat containing G protein-coupled receptor 4)
- ANKRD52 (ankyrin repeat domain 52)
- KLF4 (KLF transcription factor 4)
- KMT5B (lysine methyltransferase 5B)
- MIER2 (MIER family member 2)
- CLU (clusterin)
- DENND2C (DENN domain containing 2C)
- MACROH2A1 (macroH2A.1 histone)
- SEC14L1 (SEC14 like lipid binding 1)
- TRAF7 (TNF receptor associated factor 7)
- TGFBR1 (transforming growth factor beta receptor 1)
- MINPP1 (multiple inositol-polyphosphate phosphatase 1)
- WNK1 (WNK lysine deficient protein kinase 1)
- IGSF3 (immunoglobulin superfamily member 3)

Targets supported by HITS-CLIP, PAR-CLIP, RNA-Seq, qCLASH (2):
RTCB, E2F1

Targets supported by HITS-CLIP, PAR-CLIP, qCLASH (3):
MRPS27, MT-ND5, UBE2Z

Targets supported by HITS-CLIP, RNA-Seq (74):
- ACAA2 (acetyl-CoA acyltransferase 2)
- ANKRD13A (ankyrin repeat domain 13A)
- BZW2 (basic leucine zipper and W2 domains 2)
- C1GALT1C1L (C1GALT1 specific chaperone 1 like)
- C3 (complement C3)
- C5orf15 (chromosome 5 open reading frame 15)
- CAPN7 (calpain 7)
- CD55 (CD55 molecule (Cromer blood group))
- CHCHD6 (coiled-coil-helix-coiled-coil-helix domain containing 6)
- CTH (cystathionine gamma-lyase)
- DLK2 (delta like non-canonical Notch ligand 2)
- DNAJC5 (DnaJ heat shock protein family (Hsp40) member C5)
- DNAJC6 (DnaJ heat shock protein family (Hsp40) member C6)
- DTX4 (deltex E3 ubiquitin ligase 4)
- DYSF (dysferlin)
- EDEM2 (ER degradation enhancing alpha-mannosidase like protein 2)
- EGFLAM (EGF like, fibronectin type III and laminin G domains)
- ELAPOR1 (endosome-lysosome associated apoptosis and autophagy regulator 1)
- ELP2 (elongator acetyltransferase complex subunit 2)
- ENPP1 (ectonucleotide pyrophosphatase/phosphodiesterase 1)
- EPB41L4A (erythrocyte membrane protein band 4.1 like 4A)
- ESRP2 (epithelial splicing regulatory protein 2)
- FASTKD5 (FASTK mitochondrial RNA regulator 5)
- FBXL20 (F-box and leucine rich repeat protein 20)
- FBXW2 (F-box and WD repeat domain containing 2)
- FSTL3 (follistatin like 3)
- GBP2 (guanylate binding protein 2)
- GCLM (glutamate-cysteine ligase modifier subunit)
- GNG12 (G protein subunit gamma 12)
- HEATR5A (HEAT repeat containing 5A)
- IARS2 (isoleucyl-tRNA synthetase 2, mitochondrial)
- IL13RA1 (interleukin 13 receptor subunit alpha 1)
- JAZF1 (JAZF zinc finger 1)
- KIF21A (kinesin family member 21A)
- KPNA3 (karyopherin subunit alpha 3)
- LIFR (LIF receptor subunit alpha)
- LMBR1L (limb development membrane protein 1 like)
- LRRC1 (leucine rich repeat containing 1)
- MFSD2A (MFSD2 lysolipid transporter A, lysophospholipid)
- MRPS23 (mitochondrial ribosomal protein S23)
- MSANTD3-TMEFF1 (MSANTD3-TMEFF1 readthrough)
- MTCL1 (microtubule crosslinking factor 1)
- MTMR4 (myotubularin related protein 4)
- NBL1 (NBL1, DAN family BMP antagonist)
- NDUFA6 (NADH:ubiquinone oxidoreductase subunit A6)
- NDUFA8 (NADH:ubiquinone oxidoreductase subunit A8)
- NKX3-1 (NK3 homeobox 1)
- ORC5 (origin recognition complex subunit 5)
- PLXNA2 (plexin A2)
- PREX1 (phosphatidylinositol-3,4,5-trisphosphate dependent Rac exchange factor 1)
- PRKX (protein kinase cAMP-dependent X-linked catalytic subunit)
- PTGES (prostaglandin E synthase)
- RAB11FIP1 (RAB11 family interacting protein 1)
- RAPGEF2 (Rap guanine nucleotide exchange factor 2)
- RBM19 (RNA binding motif protein 19)
- RETREG1 (reticulophagy regulator 1)
- SERAC1 (serine active site containing 1)
- SLC35F3 (solute carrier family 35 member F3)
- SLC39A13 (solute carrier family 39 member 13)
- SLC5A6 (solute carrier family 5 member 6)
- SSH1 (slingshot protein phosphatase 1)
- TBC1D9B (TBC1 domain family member 9B)
- TEX30 (testis expressed 30)
- TINAGL1 (tubulointerstitial nephritis antigen like 1)
- TRAPPC14 (trafficking protein particle complex subunit 14)
- TRIM16 (tripartite motif containing 16)
- TTC3 (tetratricopeptide repeat domain 3)
- TTC39A (tetratricopeptide repeat domain 39A)
- USP28 (ubiquitin specific peptidase 28)
- WASHC4 (WASH complex subunit 4)
- XPR1 (xenotropic and polytropic retrovirus receptor 1)
- ZBTB42 (zinc finger and BTB domain containing 42)
- ZC3H12A (zinc finger CCCH-type containing 12A)
- ZDHHC2 (zDHHC palmitoyltransferase 2)

Targets supported by HITS-CLIP, RNA-Seq, qCLASH (2):
- DMAC2 (distal membrane arm assembly component 2)
- ZXDB (zinc finger X-linked duplicated B)

Targets supported by HITS-CLIP, qCLASH (6):
CCNA2, GPT2, HMBS, RPL37A, SF3B2, SMURF1

Targets supported by HITS-CLIP, qPCR (1):
NOTCH1

Targets supported by Luciferase Reporter Assay (2):
CTDSP1, RET

Targets supported by Luciferase Reporter Assay, Microarrays (1):
- ABCA1 (ATP binding cassette subfamily A member 1)

Targets supported by Luciferase Reporter Assay, qPCR (1):
RXRA

Targets supported by Microarrays (347):
XDH, NID2, C8orf34, FYN, PLN, C5orf34, PTCHD1, DBT, AURKA, DNAJB8, ANKRD1, TUBBP1, PSD4, MRGPRX3, PLAAT5, CD109, SUSD4, KCNJ2, BIRC5, SMC4, SPON1, TK1, PDZRN4, CD300A, ABHD17B,
SLC17A4, KNG1, TFAP2C, GNAQ, PTCHD3, NQO1, CDC42EP3, SGPP2, RAB27A, GEN1, CAVIN2, H2BC6, MRPS14, C4orf46, ENSG00000258677, TAS2R50, SLCO1C1, MAP3K21, WNT3A, LRRN4CL, ZCCHC7, TRIP13, RBX1, DCK, KIF18A

microRNA: hsa-miR-128-3p
